Agkistrodon conanti: curated Gene Ontology annotations
Source: UniProt-GOA
Evidence codes: EXP inferred from experiment

A2-type glycerophospholipase activity (molecular function, GO:0004623)
- C0HKC4 (Basic phospholipase A2 APC-D49): enables, EXP PMID:28633930

extracellular region (cellular component, GO:0005576)
- C0HKC1 (Basic phospholipase A2 homolog APC-K49): located in, EXP PMID:28633930
- C0HKC4: located in, EXP PMID:28633930
